Organism: Danio rerio
Source: Gene Ontology annotations
Aspect: biological process
Evidence codes: IEA electronic annotation

Genes annotated directly (1):
- slc6a2 (solute carrier family 6 member 2): involved in, IEA

Further genes annotated to more specific terms (1):
slc29a4a

GO term: catecholamine uptake
The directed movement of catecholamine into a cell.
Identifier: GO:0090493
Parent terms: is a organic hydroxy compound transport; is a nitrogen compound transport
Child terms with annotated genes: norepinephrine uptake (2); dopamine uptake (2)
